microRNA set: positive regulation of post-translational protein modification (GO:1901875)
Species: Homo sapiens
Database: miEAA, GO Annotations indirect mature

microRNAs (8):
hsa-miR-215-5p, hsa-miR-191-5p, hsa-miR-124-3p, hsa-miR-192-5p, hsa-miR-487a-3p, hsa-miR-377-3p, hsa-miR-181a-5p, hsa-miR-183-5p
